Gene set: PMC8770369-10157 2021 2135 MOESM1 ESM.docx-1-SOX11 SOX11
Species: Homo sapiens
Database: Enrichr library Rummagene transcription factors
Study: PMC8770369
Set type: gene sets mined from supplementary tables of open-access papers
Resource: https://rummagene.com/

Genes (17):
- DYNLT2B (dynein light chain Tctex-type 2B)
- SOX17 (SRY-box transcription factor 17)
- SPRY1 (sprouty RTK signaling antagonist 1)
- SRGAP1 (SLIT-ROBO Rho GTPase activating protein 1)
- SUFU (SUFU negative regulator of hedgehog signaling)
- TBC1D32 (TBC1 domain family member 32)
- TBX1 (T-box transcription factor 1)
- TBX18 (T-box transcription factor 18)
- TCTN1 (tectonic family member 1)
- TCTN2 (tectonic family member 2)
- TCTN3 (tectonic family member 3)
- TMEM107 (transmembrane protein 107)
- TMEM138 (transmembrane protein 138)
- TMEM216 (transmembrane protein 216)
- TMEM231 (transmembrane protein 231)
- TMEM237 (transmembrane protein 237)
- TMEM67 (transmembrane protein 67)
